Transcription factor: Cxxc4 (CXXC finger 4)
Species: Mus musculus
Database: DoRothEA, low-confidence levels D and E
Confidence scale: A (highest, curated) to E (lowest, predicted from motifs or co-expression)

Confidence D, positive mode of regulation (471):
3110001I22Rik Abca7 Abcb9 Abcc4 Abhd12 Abtb2 Abtb3 Ache Acly Actb Actn2 Adamts1 Adamtsl4 Adar Adrm1 Aebp2 Alkbh7 Amd1 Amd2 Anp32a Anp32b Antxr2 Ap3d1 Apbb2 Aplp1
Aplp2 App Aptx Arhgap22 Arhgdia Arhgef3 Arhgef6 Arrdc2 Arrdc3 Arvcf Atl2 Atn1 Atp1b3 Atxn2 Axin2 Bahcc1 Bcl11a Bcl2l11 Bcl2l13 Bcor Bhlhe40 Bicral Bmal2 Bmi1 Bola1
Brf1 Cabin1 Calm1 Cars2 Cast Catsperg1 Catsperg2 Ccdc142 Ccnd3 Ccng2 Ccnt2 Cdc14a Cdk13 Cdk6 Cdkn1b Cdnf Cecr2 Celf1 Cenpt Cflar Chd7 Chd9 Chfr Chst15 Cic
Cilp2 Cirbp Ckb Cndp2 Cnih3 Cnot6l Comtd1 Cops5 Creb5 Crebzf Csnk1e Ctbp2 Ctdsp2 Cul1 Cul4a Cux1 Dab2ip Ddhd1 Ddhd2 Dgkh Dhx30 Dido1 Dixdc1 Dnaaf3 Dnajb1
Dnajb6 Dnajc6 Dnm1 Doc2a Dse Dst Dtd1 Dusp6 Dusp7 Egln3 Egr2 Elavl2 Elf2 Ell2 Emx1 Emx2 Eno3 Entpd1 Epc1 Epor Erap1 Ercc1 Etl4 Eva1c Extl2
Extl3 Fam117a Fam217b Fam53c Fat1 Fbxo33 Fgf9 Fis1 Fkbp5 Flt4 Fmr1 Fnbp1l Fndc3a Fndc3b Foxa1 Foxc1 Foxq1 Fscn1 Fstl3 Fyttd1 G3bp2 Gad1 Gadd45a Garnl3 Gas1
Gata2 Gatad2a Gchfr Gdap1 Gpr137 Gpr146 Gramd1b Grb2 Grk6 Gse1 Gtf2i Gtpbp3 H3f3a Hdlbp Hebp2 Hey2 Hgsnat Hic1 Hipk1 Hipk3 Hivep1 Hlcs Hmg20b Hmgb1 Hmgn1
Hnrnpf Hnrnpl Hnrnpul1 Hook2 Hoxa3 Hoxa9 Hoxb7 Hoxb8 Hp1bp3 Hsp90aa1 Hsp90ab1 Hspb1 Id2 Igf2bp3 Ing1 Ing5 Iqcj Iqsec1 Irf2bp1 Irf2bp2 Isg15 Isg20l2 Isyna1 Itgb1 Jade1
Jade2 Jak1 Jmjd1c Jund Kctd1 Kctd15 Kdm2b Kdm3a Kif26b Kifbp Klc2 Klf7 Klhl21 Klhl23 Kpnb1 L3mbtl1 L3mbtl3 Ldha Lhfpl2 Lin9 Lox Lrrc14 Lsr Ltbp3 Ltbp4
Lzts2 Macf1 Magi1 Maml3 Map1lc3b Maz Mbnl1 Mcm7 Mcm9 Mcmbp Mcrip2 Meis2 Mepce Metrn Mfap3l Mgat1 Mib1 Mical3 Midn Mllt10 Mnt Morf4l1 Mpp2 Mrpl11 Mtap
Mxi1 Mycbp2 Mycl Nanos1 Nectin3 Nedd4l Neurl1a Nfe2l2 Nfia Nfkbiz Nhsl1 Nhsl3 Nin Nkain1 Npas1 Nptx1 Nr2f2 Nr3c1 Nr3c2 Nr4a2 Nrcam Nrg2 Nrip1 Nrn1 Numa1
Obsl1 Osbp2 Osbpl1a Pacsin3 Pak1 Pax6 Pcbp1 Pcdh7 Pcna Pcsk6 Pdgfa Pdik1l Per1 Pfkfb3 Pfn2 Phc2 Phf19 Pik3r1 Pja2 Pkib Pkmyt1 Plagl1 Plec Plekho1 Pnrc1
Pnrc2 Ppfia3 Pphln1 Ppp2r1a Ppp3ca Prdm15 Prdm2 Prdm8 Prickle1 Prkaa1 Prkag2 Prkd3 Prkg1 Prmt1 Prpf31 Prtg Psd Psmg2 Ptch1 Ptdss2 Ptk2 Ptma Ptp4a2 Ptprg Ptpru
Pura Pus1 Pym1 Rabep2 Rabgef1 Rad9a Rai1 Rara Rasgrp2 Rbms3 Rcc1 Rcn1 Rell2 Rere Rfx2 Rgmb Rhof Rimklb Rnd3 Rnf145 Rnf44 Ror2 Rpl7 Rreb1 Rsbn1l
Rubcn Runx1 Rusc1 Samd11 Samd4 Satb2 Scn4b Sema6a Septin2 Septin9 Sertad2 Sesn1 Sesn3 Set Sfmbt2 Sh2b1 Shisa3 Shox2 Sin3a Six1 Six4 Skida1 Slc1a5 Slc20a2 Slc25a42
Slit2 Smad6 Smarca2 Smyd2 Sod2 Sos1 Sox6 Sp3 Spag1 Specc1 Sphk1 Spry1 Spry2 Sptbn1 Sqstm1 St3gal6 St7 Stap2 Stc2 Stk26 Stk32c Stmn1 Sun2 Susd5 Syncrip
Szrd1 Tasor2 Tbc1d4 Tbl1x Tdrd3 Tent5a Tfap2a Tfap4 Tgif1 Thumpd3 Tiam1 Tiparp Tlcd1 Tmbim6 Tmco1 Tmem123 Tmem231 Tnpo2 Tob2 Tpbg Trib2 Trim2 Trim36 Triobp Trmt9b
Tsc22d1 Tsc22d3 Tsen54 Tspan4 Tspan9 Tuba1c Twist1 Txndc5 Txnl4a Tyms U2af2 Ubc Ubp1 Ubtf Uchl5 Uqcc5 Usp22 Usp39 Usp43 Utrn Vdac2 Vegfa Vgll4 Vim Vsig10
Wdr74 Wdr82 Wnk1 Wnt11 Wrap53 Wt1 Ywhaz Zbtb10 Zeb2 Zfand5 Zfp213 Zfp30 Zfp36l1 Zfp398 Zfp503 Zfp64 Zfp74 Zfp839 Zic2 Zmiz1 Zxdc
